amino sugar biosynthetic process (GO:0046349)
Caenorhabditis elegans, WormEnrichr library GO Biological Process GeneRIF

Set type: genes linked to the term through PubMed papers that mention both

Genes (11):
dhs-21, oga-1, ogt-1, gfat-1, dpy-19, fdgt-1, glf-1, lec-1, daf-2, lec-6, mcp-1
